Gene list: GOBP_ESTABLISHMENT_OF_PROTEIN_LOCALIZATION_TO_MEMBRANE
Species: Mus musculus
Database: MSigDB 2026.2.Mm, GO biological process
Description: establishment of protein localization to membrane
Exact source: GO:0090150

Members (279):
Acsl3 Actr3 Adora1 Afdn Akap5 Akt1 Akt2 Aldh7a1 Amn Ank3 Ankrd13c Aqp11 Arfrp1 Arhgap44 Arl6 Arl6ip1 Arpc2 Atad1 Atp13a1 Atp2c1 Atp6ap1 Bag6 Bax Bbs1 Bbs2
Bcs1l Bid Blzf1 Braf C2cd5 Cacnb1 Cacnb3 Cacng2 Camk2a Caml Ccdc47 Ccl2 Cd24a Cdk5 Cdk5r1 Cemip Chm Chml Chp1 Cib1 Clip1 Cln3 Clstn1 Cnst Colq
Commd1 Cox18 Cplx1 Csk Cwh43 Dlg3 Dmtn Dusp18 Dusp21 Emc1 Emc10 Emc2 Emc3 Emc4 Emc6 Emc7 Emc8 Emc9 Epb41l1 Erbb2 Exoc4 Folr1 Folr2 Frmpd1 Fyn
Gdi1 Get1 Get3 Get4 Gga1 Gga2 Gga3 Glp1r Gm24105 Gm24576 Golga4 Golga7 Golga7b Golph3 Golph3l Gorasp1 Gorasp2 Grin2a Grin3b Grip1 Grip2 Gripap1 Hpca Hras Hspa5
Inpp5k Irgm2 Itgam Itgb1bp1 Kcnb1 Kcne1 Kif13a Krt18 Large1 Lpar1 Lrrc7 Lypla1 Lyplal1 Macf1 Maip1 Mal Mapk10 Mfsd8 Micall1 Mief1 Mief2 Mmgt1 Mmgt2 Moap1 Mtch1
Mtch2 Mtcl1 Mtx1 Mtx2 Mtx3 Mylk Myo1c Myo5b Naca Nacad Ncf1 Ncln Nectin3 Nomo1 Npc1 Nsf Nsg1 Oga Ogt Optn Oxa1l Pak1 Pard3 Pdzk1 Pex16
Pex19 Pex26 Pex3 Pex5 Phaf1 Pick1 Pikfyve Pkdcc Prepl Prnp Rab10 Rab11a Rab11b Rab11fip3 Rab26 Rab31 Rab34 Rab3gap1 Rab3gap2 Rab3ip Rab5if Rab7 Rab8a Rab8b Rabgef1
Rabggtb Rack1 Rapsn Rdx Reep1 Reep2 Rftn1 Rilpl1 Rilpl2 Rn7s6 Rtp1 Rtp2 Rtp3 Rtp4 Sacm1l Samm50 Scarb2 Scrib Sec61a1 Sec61a2 Sec61b Sec61g Sec62 Sec63 Sgta
Sgtb Slc1a1 Snap23 Snap47 Snx27 Sorl1 Sptbn1 Srp14 Srp19 Srp54a Srp54c Srp68 Srp72 Srp9 Srpra Srprb Ssr3 Stom Stx11 Stx2 Stx3 Stx4a Syne3 Sys1 Syt1
Tcaf1 Tcaf2 Tcaf3 Tent2 Timm10 Timm22 Timm9 Tmco1 Tmem126a Tmem147 Tomm22 Tomm40 Tomm70a Tram1 Tram1l1 Tram2 Trarg1 Tsc2 Ubl4a Umod Usp17le Vamp2 Vamp3 Vamp4 Vamp5
Vps35 Vps37a Vps37b Vps37c Vps37d Washc1 Wdr44 Wdr83os Wnk1 Yif1b Zdhhc1 Zdhhc11 Zdhhc12 Zdhhc14 Zdhhc15 Zdhhc18 Zdhhc19 Zdhhc2 Zdhhc20 Zdhhc21 Zdhhc22 Zdhhc23 Zdhhc24 Zdhhc3 Zdhhc4
Zdhhc6 Zdhhc7 Zdhhc9 Zfand2b
